Organism: Drosophila melanogaster
Source: Alliance of Genome Resources disease annotations
Evidence codes: IEA electronic annotation

Associated genes (3):
- Cad87A (Cadherin 87A): implicated via orthology, IEA based on CDH23 (Hsa)
- CG1103 (uncharacterized protein): implicated via orthology, IEA based on clrn2 (Dre)
- Vha55 (Vacuolar H[+]-ATPase 55kD subunit): implicated via orthology, IEA based on Atp6v1b1 (Mmu)

Further genes annotated to more specific terms (51):
- aru (arouser)
- AsnRS-m (Asparaginyl-tRNA synthetase, mitochondrial)
- Bdp1 (B double prime 1)
- Cad88C (Cadherin 88C)
- Cad99C (Cadherin 99C)
- Cdc14 (Cell division cycle 14)
- CG12010 (uncharacterized protein)
- CG12206 (uncharacterized protein)
- CG15130 (uncharacterized protein)
- CG31559 (uncharacterized protein)
- CG3355 (uncharacterized protein)
- CG4613 (uncharacterized protein)
- CG5921 (uncharacterized protein)
- CG8907 (uncharacterized protein)
- Cib2 (Calcium and integrin binding family member 2)
- ck (crinkled)
- Clic (Chloride intracellular channel)
- clos (closca)
- dos (daughter of sevenless)
- drk (downstream of receptor kinase)
- dtn (detonator)
- dysc (dyschronic)
- ERR (estrogen-related receptor)
- f (forked)
- fus (fusilli)
- Hml (Hemolectin)
- Irk3 (Inwardly rectifying potassium channel 3)
- jar (jaguar)
- kermit (kermit)
- l(1)G0196 (lethal (1) G0196)
- LysRS (Lysyl-tRNA synthetase)
- mfr (misfire)
- Moe (Moesin)
- Myo10A (Myosin 10A)
- ninaC (neither inactivation nor afterpotential C)
- osp (outspread)
- PNPase (Polynucleotide phosphorylase)
- Prestin (prestin)
- Ror (Ror)
- rut (rutabaga)
- SelR (Selenoprotein R)
- sky (skywalker)
- spin (spinster)
- Spn28Dc (Serpin 28Dc)
- Spn55B (Serpin 55B)
- Su(Tpl) (Suppressor of Triplolethal)
- Syx1A (Syntaxin 1A)
- Tmc (Transmembrane channel-like)
- Tmhs (Tetraspan membrane protein in hair cell stereocilia)
- Tmtc4 (Transmembrane O-mannosyltransferase targeting cadherins 4)
- Wbp2 (WW domain binding protein 2)

Disease: autosomal recessive nonsyndromic deafness
A nonsyndromic deafness characterized by an autosomal recessive inheritance mode.
Identifier: DOID:0050565
Synonyms: autosomal recessive deafness; AUTOSOMAL RECESSIVE NON-SYNDROMIC SENSORINEURAL DEAFNESS TYPE DFNB; NON-SYNDROMIC AUTOSOMAL RECESSIVE HEARING LOSS
Parent terms: is a nonsyndromic deafness; is a autosomal recessive disease; is a sensorineural hearing loss
Child terms with annotated genes: autosomal recessive nonsyndromic deafness 122 (1); autosomal recessive nonsyndromic deafness 123 (1); autosomal recessive nonsyndromic deafness 117 (1); autosomal recessive nonsyndromic deafness 119 (1); autosomal recessive nonsyndromic deafness 106 (2); autosomal recessive nonsyndromic deafness 107 (1); autosomal recessive nonsyndromic deafness 108 (1); autosomal recessive nonsyndromic deafness 102 (2); autosomal recessive nonsyndromic deafness 103 (1); autosomal recessive nonsyndromic deafness 12 (2); autosomal recessive nonsyndromic deafness 15 (1); autosomal recessive nonsyndromic deafness 18A (1); autosomal recessive nonsyndromic deafness 18B (1); autosomal recessive nonsyndromic deafness 2 (1); autosomal recessive nonsyndromic deafness 23 (1); autosomal recessive nonsyndromic deafness 24 (1); autosomal recessive nonsyndromic deafness 25 (2); autosomal recessive nonsyndromic deafness 26 (1); autosomal recessive nonsyndromic deafness 28 (1); autosomal recessive nonsyndromic deafness 3 (1); autosomal recessive nonsyndromic deafness 30 (1); autosomal recessive nonsyndromic deafness 31 (1); autosomal recessive nonsyndromic deafness 32 (1); autosomal recessive nonsyndromic deafness 35 (1); autosomal recessive nonsyndromic deafness 36 (1); autosomal recessive nonsyndromic deafness 37 (1); autosomal recessive nonsyndromic deafness 4 (2); autosomal recessive nonsyndromic deafness 44 (1); autosomal recessive nonsyndromic deafness 48 (1); autosomal recessive nonsyndromic deafness 49 (1); autosomal recessive nonsyndromic deafness 6 (1); autosomal recessive nonsyndromic deafness 61 (1); autosomal recessive nonsyndromic deafness 67 (1); autosomal recessive nonsyndromic deafness 7 (1); autosomal recessive nonsyndromic deafness 70 (1); autosomal recessive nonsyndromic deafness 74 (1); autosomal recessive nonsyndromic deafness 8 (2); autosomal recessive nonsyndromic deafness 86 (1); autosomal recessive nonsyndromic deafness 89 (1); autosomal recessive nonsyndromic deafness 9 (1); autosomal recessive nonsyndromic deafness 91 (2); autosomal recessive nonsyndromic deafness 98 (1); autosomal recessive nonsyndromic deafness 99 (1); autosomal recessive nonsyndromic deafness 112 (1); autosomal recessive nonsyndromic deafness 100 (1); autosomal recessive nonsyndromic deafness 109 (1); autosomal recessive nonsyndromic deafness 94 (1); autosomal recessive nonsyndromic deafness 114 (1); autosomal recessive nonsyndromic deafness 115 (1); Autosomal Recessive Nonsyndromic Deafness 18 (2)
